GO term: establishment of RNA localization to telomere
Species: Mus musculus
Database: Gene Ontology annotations
Description: The directed movement of RNA to a specific location in the telomeric region of a chromosome.
Identifier: GO:0097694
Synonyms: establishment of RNA localisation to telomere
Parent terms: is a establishment of RNA localization
Aspect: biological process
Evidence codes: IEA electronic annotation; ISO sequence orthology

Genes annotated directly (2):
- Atm (ataxia telangiectasia mutated): involved in, IEA; ISO
- Atr (ataxia telangiectasia and Rad3 related): involved in, ISO
